Organism: Homo sapiens
Source: Enrichr library Rummagene signatures
Set type: gene sets mined from supplementary tables of open-access papers
Resource: https://rummagene.com/

Labelled down (64):
- ADAM18 (ADAM metallopeptidase domain 18)
- ADAMTS6 (ADAM metallopeptidase with thrombospondin type 1 motif 6)
- ADGRA3 (adhesion G protein-coupled receptor A3)
- AGR2 (anterior gradient 2, protein disulphide isomerase family member)
- AGR3 (anterior gradient 3, protein disulphide isomerase family member)
- AKAP12 (A-kinase anchoring protein 12)
- AMOT (angiomotin)
- ANKRD46 (ankyrin repeat domain 46)
- ANLN (anillin, actin binding protein)
- ANO6 (anoctamin 6)
- AP5M1 (adaptor related protein complex 5 subunit mu 1)
- BNIPL (BCL2 interacting protein like)
- CAV1 (caveolin 1)
- CDK8 (cyclin dependent kinase 8)
- CFAP206 (cilia and flagella associated protein 206)
- COL17A1 (collagen type XVII alpha 1 chain)
- COPS2 (COP9 signalosome subunit 2)
- DDX59 (DEAD-box helicase 59)
- DRC1 (dynein regulatory complex subunit 1)
- DYNLRB2 (dynein light chain roadblock-type 2)
- EFCAB11 (EF-hand calcium binding domain 11)
- EFHC1 (EF-hand domain containing 1)
- ENPP1 (ectonucleotide pyrophosphatase/phosphodiesterase 1)
- FAM227B (family with sequence similarity 227 member B)
- FANK1 (fibronectin type III and ankyrin repeat domains 1)
- GMFB (glia maturation factor beta)
- GOLGA1 (golgin A1)
- GOLGA4 (golgin A4)
- IGF2 (insulin like growth factor 2)
- IMMP1L (inner mitochondrial membrane peptidase subunit 1)
- KLF12 (KLF transcription factor 12)
- KRT24 (keratin 24)
- KRT26 (keratin 26)
- LCE6A (late cornified envelope 6A)
- LEMD1 (LEM domain containing 1)
- MAGOHB (mago homolog B, exon junction complex subunit)
- MBNL3 (muscleblind like splicing regulator 3)
- MEAK7 (MTOR associated protein MEAK7)
- MFAP3L (microfibril associated protein 3 like)
- MOSMO (modulator of smoothened)
- NEDD4 (NEDD4 E3 ubiquitin protein ligase)
- NXT2 (nuclear transport factor 2 like export factor 2)
- PDE10A (phosphodiesterase 10A)
- PEG3 (paternally expressed 3)
- PIK3C2G (phosphatidylinositol-4-phosphate 3-kinase catalytic subunit type 2 gamma)
- PLAG1 (PLAG1 zinc finger)
- PLCB1 (phospholipase C beta 1)
- PLEKHA5 (pleckstrin homology domain containing A5)
- POGLUT3 (protein O-glucosyltransferase 3)
- PON3 (paraoxonase 3)
- PTBP2 (polypyrimidine tract binding protein 2)
- PTN (pleiotrophin)
- RBBP6 (RB binding protein 6, ubiquitin ligase)
- RPL37 (ribosomal protein L37)
- SERPINB3 (serpin family B member 3)
- SERPINB4 (serpin family B member 4)
- SNAI2 (snail family transcriptional repressor 2)
- STPG1 (sperm tail PG-rich repeat containing 1)
- SYTL5 (synaptotagmin like 5)
- TBX18 (T-box transcription factor 18)
- TEX9 (testis expressed 9)
- TPPP3 (tubulin polymerization promoting protein family member 3)
- VPS50 (VPS50 subunit of EARP/GARPII complex)
- YEATS4 (YEATS domain containing 4)

Set: PMC9675452-jciinsight-7-162101-s237.xlsx-DEGs-Rh AF Term-v-Pre Down
Study: PMC9675452
